Organism: Homo sapiens
Source: Gene Ontology annotations
Aspect: biological process
Further genes annotated only to more specific terms: 313
Evidence codes: IBA biological aspect of ancestor; IDA direct assay

Genes annotated directly (1):
- ZC3H12A (zinc finger CCCH-type containing 12A): involved in, IDA PMID:19909337

Genes annotated directly: involved in, IBA (4):
CD300LB, CD300LD, CD300LF, TMIGD3

GO term: immune response-activating signaling pathway
The series of molecular signals generated by a ligand binding to its receptor that lead to the activation or perpetuation of an immune response.
Identifier: GO:0002757
Synonyms: immune response-activating signal transduction
Parent terms: is a activation of immune response; is a immune response-regulating signaling pathway
Child terms with annotated genes: immune response-activating cell surface receptor signaling pathway (241); innate immune response-activating signaling pathway (143)
